Disease: Hypotonia-speech impairment-severe cognitive delay syndrome due to UNC80 deficiency
Species: Homo sapiens
Database: Orphanet rare diseases and associated genes
Identifier: ORPHA:700333
Parent terms: is a Hypotonia-speech impairment-severe cognitive delay syndrome

Associated genes (1):
- UNC80 (unc-80 subunit of NALCN channel complex): disease-causing germline mutation(s) (loss of function), PMID:26708751 PMID:26708753 PMID:26545877
